# mitochondrial tryptophanyl-tRNA aminoacylation (GO:0070183)

Organism: Homo sapiens
Source: miEAA, GO Annotations indirect mature

microRNAs (14):
hsa-miR-4692, hsa-miR-551b-5p, hsa-let-7b-5p, hsa-miR-4269, hsa-miR-646, hsa-miR-6715b-5p, hsa-miR-98-5p, hsa-miR-4503, hsa-miR-4514, hsa-miR-570-3p, hsa-miR-6792-5p, hsa-miR-656-3p, hsa-miR-1277-5p, hsa-miR-4742-5p
